Organism: Homo sapiens
Source: Harmonizome dataset Pathway Commons Protein-Protein Interactions
Set type: interacting protein
Association: protein-protein associations from low-throughput or high-throughput protein-protein interaction data
Measurement: association by data aggregation

Genes (867):
HSP90AB1, CLN8, PSMA6, SPTAN1, STK4, CKB, THOC6, CHTOP, TKT, RFC1, PPP3CB, TRIM41, CSTB, EEF1B2, PTPRA, BCAS2, KRT71, DHX57, MYCBP2, PIK3CG, CSNK2A1, ALDH2, PLS3, RPL3, GARS1,
RBMX, HNRNPDL, TF, TOE1, ATG10, DDOST, MYBBP1A, DDB1, ATG3, CSNK2B, RTCB, SF3B3, KRT17, ZCCHC8, LGMN, GRWD1, CPSF1, TECR, RPS23, U2AF2, CLTCL1, G3BP2, PCNA, DNAJC7, SFPQ,
GOSR1, RPL10L, TUBA3C, NUP214, DDX21, AGL, U2AF1, ALDOC, TXN, PSMB2, ATG5, FNIP1, RANBP6, DCD, BAG4, PEBP1, SRSF4, SLC25A3, RPL23A, YWHAZ, RPF2, HSPA4, KRT27, PRKDC, RAB33B,
KRT3, MTHFD1L, RPL5, PGM1, PPA1, LIN7A, XRCC5, HSPA9, GART, HSPA1B, CFL1, BCKDHA, PACS1, NAP1L4, DHX15, MYL6, SRSF9, KHDRBS1, AIFM1, PLRG1, TTBK1, SEC24A, CCT8, S100A9, SRSF11,
MCM7, PAICS, NCBP1, GUCY2F, ANXA7, DHX30, WDR45B, IRS4, FLG2, NIP7, SMARCC2, VAPA, RAB11FIP5, TSLIG3A, RPL30, MAP1LC3A, AAMP, GSN, UBE2L3, SSR4, GLA, CCT3, TRAP1, SSBP1, KRT78,
TOP1, RCBTB1, YWHAE, RPS18, TUBA1C, SNRPB, ZC3H4, HLA-B, DLST, SF3B4, AMPD1, RPL12, KRT1, NUDT16L1, LGALS7B, NIF3L1, RAP1A, CAPZB, RPS7, SRSF3, TCP1, RPS19, RPS8, CLTC, TNRC6B,
CYP2C8, PAIP2, TEX10, SNRPD1, POFUT2, SNRPD3, PTBP1, PABPN1, HSPB1, TP53INP2, RBBP4, MTAP, COPB1, ATP6V1G2, PGAM2, FBL, ALB, PA2G4, CSTA, RPL15, RPL10, GAPDH, GFAP, KRT80, HAT1,
NUDT1, MAP4, DPF2, RO60, SEC23A, WWOX, KLHL12, RPS6, ECHS1, IGKV1-5, WDR5, PRDX3, EIF3A, VIM, RBMXL2, YWHAQ, LRPPRC, RPL24, MSH6, F8, TBC1D5, COXFA4, CCT2, FUS, SYNCRIP,
RRS1, YTHDC2, TMED10, KRT6B, MAP1LC3C, YARS1, DSG1, DAP3, ENO1, NIPSNAP1, DSP, NPM1, PABPC1, DOK7, RPL35A, ATP5F1C, DOK1, EXOSC9, KRT9, ATG4A, GABARAPL1, ATP5F1A, PSMB5, PRPF39, EIF2AK2,
LRRC47, QPCT, NCOA5, RAP2A, NME1, HSD17B10, PPP1CC, CCT5, WDR11, IRGQ, RBM4B, CTSA, DNAJB1, RPS20, NUP210, PRDX1, DOCK7, RCN2, NXF1, HSPH1, RBM39, RANGAP1, MTPN, PCM1, KRT6C,
PSMC4, MAP1LC3B, RRP1, HNRNPUL2, RBM15, GRB2, SRSF5, RAB39A, KRT24, S100A16, ALDH1B1, MCM5, USP11, PWP1, DUT, CCT6A, TRIM45, RDX, NEK9, LLGL1, SMARCB1, POF1B, GTF2I, GMPS, RBM28,
EEF1A2, EFTUD2, DHX9, POLR2A, HADHB, YLPM1, DLAT, LRSAM1, CCT7, ACOX1, DHX36, SRP14, RPL21, ATG12, RPL19, FASN, NOC3L, CLINT1, PRPF38B, HSPA8, CHD4, KRT85, ERH, RPL18A, ST13,
SMC1A, SAP18, YAE1, DDX27, SERPINB4, GSTO1, KARS1, SRP9, HADH, PRPF6, CSNK2A2, SRPX, RNMT, F7, RPL18, SEC24B, SLC25A13, SND1, RPLP1, HNRNPF, LTV1, SRSF10, PRDX2, XRN2, GSPT1,
FLNB, SERPINB13, MRPS14, TTBK2, PRMT5, ACACA, ULK2, FOXK1, ANK2, SF3B1, MTHFD1, TBC1D2B, DYNC1LI1, KRT33B, PPP2R1A, RAE1, ELAVL1, LTA4H, TSR2, EIF5A2, HSPD1, PRKCSH, ATP5MG, SNRPC, EPRS1,
CSRP2, CCT4, TRA2A, TFG, NIPSNAP2, EEF1A1, RPL8, RPS3, PDIA6, STRAP, ACTA2, EIF4G1, ALYREF, PCBD1, HNRNPA3, MPP2, FNBP1, UBE2R2, TGM1, PURA, PFN1, CBR1, PRRC2C, SNRNP27, PYGL,
PEF1, EXOSC3, SERPINB2, TUBB, APP, MTDH, SSB, RASSF5, KYAT3, RSL1D1, GAR1, DARS1, NASP, PGK1, RPS15A, MRPS11, IQCB1, SDHA, HNRNPA1, DYNC1H1, LARP1, RPL34, RPS13, PPIA, UFM1,
DNAAF4, AGO1, FAM91A1, HSP90AA2P, G3BP1, RPS2, YBX1, DSC2, PSMB1, IGF2BP2, HACD3, PRKAG1, PSMA1, PSMD2, H4C6, HPRT1, PRPH, SNRPE, P4HB, ALDH9A1, NONO, RPL7, GRSF1, ATP1A2, HSD17B4,
MCM3, PDCD6IP, PRDX4, RPL7A, SPTBN1, RBBP6, PHGDH, TUBB2A, PFKP, WDR62, SARS1, GANAB, IGF2BP1, RPL23, FOXK2, DKC1, EPDR1, HSP90AA1, H2AZ2, AHCY, UBA5, PCMT1, HNRNPH1, ATP5F1B, NUP42,
FTSJ3, RPL27, NOP2, EWSR1, PDCD6, FLCN, ATG4B, RPL38, TBC1D9B, VARS1, ACTN1, CIZ1, HNRNPUL1, PRKCI, AGO2, DNAH7, RAB3GAP2, DDX3X, RPL28, HSPA1L, USP10, EEF1G, MAP7D1, ATP1A1, YBX3,
ACAT1, IPO5, GYS1, MAP1A, TGM3, LUC7L2, EGFR, RPL22, AZGP1, ZNF510, MATR3, FAU, HNRNPM, ZNF638, FYCO1, HNRNPD, UBC, KBTBD6, RPL4, RNF123, NEDD4, LRRC15, DDX24, OAT, KCNH2,
EXOSC4, FLNC, TBC1D25, CKAP4, ETFA, SERBP1, IMPDH2, RPL10A, RBM12B, SERPINH1, HSPA6, MCM2, LSM2, NOM1, RB1CC1, PDXK, SNRNP200, SRSF7, SRSF2, PSMC3, RPL11, CDC37, ECH1, ATG7, OPTN,
DGAT2L7P, RASSF1, UNC80, POLR2E, MYH9, CLIC1, C1QBP, PRDX6, H2AC4, VDAC1, HNRNPH3, PCBP2, S100A11, KRT75, CUL3, U2SURP, ACTBL2, CDK4, ILF2, STK3, SEC61A1, GMPPA, TEFM, SF3A1, JUP,
DENND3, GPC4, DHX8, RAB15, AGO3, SNRNP70, LETM2, GABARAP, EPPK1, AHNAK, SGTA, DSG4, P3H1, TUBB1, ARG1, TFCP2, RBM3, RAB1A, KRT76, KRT82, SRRT, BCL2L13, RPS14, CIRBP, H1-0,
PSPC1, SAFB, IARS1, ATG13, SLC25A6, DLD, DDX20, HNRNPH2, PDIA3, MARS1, PKM, ZNF768, PIK3C3, WDR77, DDX1, EIF5A, CBS, BRIX1, COPB2, STRBP, RPL14, SET, IGF2BP3, RPS25, TIAL1,
RBM34, RAB7A, PLOD1, VSIG8, TMEM160, KEAP1, ILF3, HNRNPAB, UFC1, S100A8, UBE2O, KRT13, EXOSC2, CALCOCO2, KRT77, SRRM2, PRH2, CTSD, ARF1, RPS17, GYG1, WDR82, SDHB, STIP1, SAMHD1,
TECPR1, RPL13A, SAFB2, MAP1B, EXOSC10, NBR1, HNRNPA0, C8orf33, TUT4, RFC4, CALR, HSDL2, KLHL5, GNL3, MAP1S, HSPA7, RPN1, HP1BP3, CAT, NCOA7, YTHDF2, KPNA6, NUDT21, VDR, MAT2A,
SQSTM1, TSR1, DNAJA1, TRIM21, RBM22, KRT2, RPL6, LYAR, LGALS3BP, FTO, IQSEC1, ACTB, MAP1LC3B2, GM2A, SRSF1, CARM1, H2BC13, KBTBD7, NSF, CNN3, SFXN1, RPL36, ATP5PO, ATG16L1, WBP2,
TARS1, YWHAB, GTF3C3, HNRNPCL1, UBA52, TMC1, IQGAP2, KRT16, TUFM, EEF2, GYS2, CANX, PCBP1, RPS4X, TIA1, NUP88, TBC1D15, MLX, PI4K2A, ANXA1, CPSF6, ALDH7A1, KRT35, CTPS1, NFKB1,
TARDBP, ZC3HAV1L, RPS9, C18orf32, EZR, ALDH3A2, AAK1, HSPA5, HNRNPU, ANXA4, PPP2CA, PPP2R2B, EIF6, ACADM, PSMA7, TPR, BEND5, CYP4Z2P, EBNA1BP2, SFN, MIF, SHMT2, RPS24, RPL37A, PRKAA1,
VPS35, NAP1L1, DNAJC10, RPTN, DAZAP1, ATG2A, PIP, RPL13, H1-10, VTN, RBM14, WDFY3, RPS5, SEC23B, GPC6, H1-2, DDX5, HADHA, BCL2L2-PABPN1, VDAC2, BLMH, KRT6A, POLD1, GPI, RPS10,
MTREX, PRMT1, PKP1, IGHM, SNRPG, XRCC6, PRKAR1A, PLOD3, HNRNPL, TRIM28, SERPINB3, PHB1, FLNA, RUVBL1, BNIP3L, HYOU1, HSP90AB2P, SNRPF, SUPT16H, HNRNPR, CAD, RPS11, RPLP0, KRT31, SMARCA4,
RCC2, ARID1B, TECPR2, APOBEC3B, RANBP2, PLEC, HNRNPK, EXOSC1, MRPS22, MOV10, KRT10, CALML5, H2BC21, SMARCC1, RNPS1, BUB3, IGHG2, HSPA4L, HNRNPA2B1, TENM3, SLK, RFC2, RTRAF, RPL26L1, MCCC2,
RPL7L1, HNRNPC, EIF4A1, RPLP2, NACA, CDSN, CBR3, TAGLN2, TUBB4B, GMDS, PABPC4, CDC5L, NEK1, COA6, GSTP1, KRT4, LDHA, PHB2, PRPF19, GTPBP4, PFN2, ZNF326, PSMD1, KRT14, RPS16,
RFC5, ENO2, RBM15B, KRT5, PUF60, SLC25A5, KPNA2, HBG1, PSME3, ULK1, DDX17, RPL31, POLR1A, ANXA2, ANKFY1, TAF15, KHSRP, STBD1, PRKCZ, RABGAP1, LANCL1, SNRPA, MDH2, RUVBL2, NUCLEOLIN,
TIMM50, TUBA4A, CRKL, TPI1, TBC1D9, NSMAF, SEC24C, PDHB, SNRPD2, NKRF, FKBP4, MYO1B, AHSA1, HSP90B1, HSPE1, PRKAR2A, LMNA

Gene list: GABARAPL2
GABA(A) receptor-associated protein-like 2.  (NCBI Entrez Gene Database, 11345)
Link: http://www.ncbi.nlm.nih.gov/gene/11345
